Neu1
Mus musculus, miEAA, miRTarBase mature

microRNAs (17):
mmu-miR-590-3p mmu-miR-466e-5p mmu-miR-466p-5p mmu-miR-297c-5p mmu-miR-466a-5p mmu-miR-466i-5p mmu-miR-511-3p mmu-miR-466k mmu-miR-466f-5p mmu-miR-1198-5p mmu-miR-466f mmu-miR-297b-5p mmu-miR-7b-5p mmu-miR-466l-5p mmu-miR-297a-5p mmu-miR-1187 mmu-miR-466d-5p
